Organism: Mus musculus
Source: Gene Ontology annotations
Aspect: molecular function
Evidence codes: EXP inferred from experiment; IDA direct assay; IEA electronic annotation; IMP mutant phenotype; ISO sequence orthology; ISS sequence or structural similarity

Genes annotated directly (10):
- Pgp: enables, IDA PMID:24338473
- Alpl: enables, EXP PMID:19874193; IEA
- Entpd3 (ectonucleoside triphosphate diphosphohydrolase 3): enables, ISO
- Slc25a42 (solute carrier family 25, member 42): enables, ISS; IEA; ISO
- Entpd2 (ectonucleoside triphosphate diphosphohydrolase 2): enables, EXP PMID:18404504; EXP PMID:9624117; ISO; IEA
- Adprm (ADP-ribose/CDP-alcohol diphosphatase, manganese dependent): enables, IEA
- Cant1 (calcium activated nucleotidase 1): enables, IEA; ISO
- Entpd1 (ectonucleoside triphosphate diphosphohydrolase 1): enables, IMP (part of ADP catabolic process; occurs in external side of plasma membrane; has input ADP(3-); has output adenosine 5'-monophosphate(2-)) PMID:17502665; ISS; ISO; IEA
- Entpd8 (ectonucleoside triphosphate diphosphohydrolase 8): enables, EXP PMID:15122917; ISO; IEA
- Entpd5 (ectonucleoside triphosphate diphosphohydrolase 5): enables, ISS; IEA; ISO

GO term: ADP phosphatase activity
Catalysis of the reaction: ADP + H2O = AMP + phosphate + H+.
Identifier: GO:0043262
Synonyms: adenosine-diphosphatase activity
Parent terms: is a nucleoside diphosphate phosphatase activity
